Curated Gene Ontology annotations of one organism
Evidence codes: ISS sequence or structural similarity

mitochondrial inner membrane (cellular component, GO:0005743)
- MT-CYB (Cytochrome b): located in, ISS

Organism: Artibeus amplus
